microRNA set: GO0060314 regulation of ryanodine sensitive calcium release channel activity
Species: Mus musculus
Database: miEAA, miRWalk GO mature

microRNAs (9):
mmu-miR-149-5p, mmu-miR-181a-5p, mmu-miR-19b-3p, mmu-miR-223-3p, mmu-miR-24-3p, mmu-miR-26a-5p, mmu-miR-301b-3p, mmu-miR-34b-5p, mmu-miR-425-5p
